Organism: Rattus norvegicus
Source: Wikipathways, Enrichment Map gene sets

Genes (25):
- Cd40 (CD40 molecule)
- Cd40lg (CD40 ligand)
- Cd80 (Cd80 molecule)
- Cd86 (CD86 molecule)
- Col1a1 (collagen type I alpha 1 chain)
- Col1a2 (collagen type I alpha 2 chain)
- Cxhxorf65 (similar to human chromosome X open reading frame 65)
- Ifng (interferon gamma)
- Il2 (interleukin 2)
- Il2ra (interleukin 2 receptor subunit alpha)
- Il2rb (interleukin 2 receptor subunit beta)
- Il2rg (interleukin 2 receptor subunit gamma)
- Il4 (interleukin 4)
- Il4r (interleukin 4 receptor)
- Il5 (interleukin 5)
- Il5ra (interleukin 5 receptor subunit alpha)
- Lama5 (laminin subunit alpha 5)
- Lamb1 (laminin subunit beta 1)
- Lamc1 (laminin subunit gamma 1)
- Lamc2 (laminin subunit gamma 2)
- Lck (LCK proto-oncogene, Src family tyrosine kinase)
- Thbs1 (thrombospondin 1)
- Tnfrsf1a (TNF receptor superfamily member 1A)
- Tnfrsf1b (TNF receptor superfamily member 1B)
- Vtn (vitronectin)

Pathway: Inflammatory response pathway
Identifier: WP40
